Organism: Homo sapiens
Source: Enrichr library Metabolomics Workbench Metabolites 2022
Set type: enzymes and proteins linked to a metabolite
Resource: https://www.metabolomicsworkbench.org/

Genes (24):
- UGT1A9 (UDP glucuronosyltransferase family 1 member A9)
- HSD17B6 (hydroxysteroid 17-beta dehydrogenase 6)
- UGT1A7 (UDP glucuronosyltransferase family 1 member A7)
- UGT2B7 (UDP glucuronosyltransferase family 2 member B7)
- UGT2B17 (UDP glucuronosyltransferase family 2 member B17)
- UGT2A1 (UDP glucuronosyltransferase family 2 member A1 complex locus)
- UGT2B28 (UDP glucuronosyltransferase family 2 member B28)
- HSD17B7 (hydroxysteroid 17-beta dehydrogenase 7)
- HSD17B12 (hydroxysteroid 17-beta dehydrogenase 12)
- UGT2A2 (UDP glucuronosyltransferase family 2 member A2)
- HSD17B1 (hydroxysteroid 17-beta dehydrogenase 1)
- UGT1A3 (UDP glucuronosyltransferase family 1 member A3)
- UGT2B11 (UDP glucuronosyltransferase family 2 member B11)
- UGT1A4 (UDP glucuronosyltransferase family 1 member A4)
- UGT2B10 (UDP glucuronosyltransferase family 2 member B10)
- UGT1A8 (UDP glucuronosyltransferase family 1 member A8)
- UGT1A6 (UDP glucuronosyltransferase family 1 member A6)
- UGT1A5 (UDP glucuronosyltransferase family 1 member A5)
- CYP1B1 (cytochrome P450 family 1 subfamily B member 1)
- CYP1A1 (cytochrome P450 family 1 subfamily A member 1)
- UGT1A1 (UDP glucuronosyltransferase family 1 member A1)
- UGT2B4 (UDP glucuronosyltransferase family 2 member B4)
- UGT1A10 (UDP glucuronosyltransferase family 1 member A10)
- UGT2B15 (UDP glucuronosyltransferase family 2 member B15)

Set: beta-Estradiol
